Compound: PD021962
Species: Homo sapiens
Database: Probes & Drugs

Targets (6):
- ADRA1A (adrenoceptor alpha 1A): biochemical pActivity 9.26
- ADRA1B (adrenoceptor alpha 1B): biochemical pActivity 9.26
- ADRA1D (adrenoceptor alpha 1D): biochemical pActivity 9.26
- ADRA2A (adrenoceptor alpha 2A): biochemical pActivity 5.41
- ADRA2B (adrenoceptor alpha 2B): biochemical pActivity 5.41
- ADRA2C (adrenoceptor alpha 2C): biochemical pActivity 5.41
